Phenotype: Absent neutrophil lactoferrin
Species: Homo sapiens
Database: Human Phenotype Ontology gene annotations
Description: The absence of lactoferrin in neutrophil granules, which could be caused by either an isolated failure of synthesis of this protein (or the production of an antigenically unrecognizable form of lactoferrin) or a complete deficiency of specific granule production.
Identifier: HP:0041042
Parent terms: is a Absent neutrophil specific granules

Genes with this phenotype in their diseases (1):
- CEBPE (CCAAT enhancer binding protein epsilon): specific granule deficiency 1 (OMIM:245480)
